Organism: Homo sapiens
Source: Alliance of Genome Resources disease annotations
Evidence codes: IAGP association of genotype and phenotype

Associated genes (1):
- CTNNB1 (catenin beta 1): implicated, IAGP

Disease: exudative vitreoretinopathy 7
An exudative vitreoretinopathy that has material basis in heterozygous mutation in the CTNNB1 gene on chromosome 3p22.1.
Identifier: DOID:0080264
Synonyms: EVR7
Parent terms: is a exudative vitreoretinopathy; is a autosomal dominant disease
